OE33_OESOPHAGUS
Homo sapiens, Harmonizome dataset CCLE Cell Line Proteomics

Esophageal Adenocarcinoma cell line (Cancer Cell Line Encyclopedia)

Link: https://depmap.org/portal/cell_line/OE33_OESOPHAGUS
Set type: cell line
Association: gene-cell line associations by differential expression of genes across cell lines
Measurement: protein expression by mass spectrometry

Genes (341):
ADA DDHD2 ARHGAP21 RPRD1A STMN2 BCL7B DOCK11 SPIN1 HEMK2 BET1 HAUS8 OSBPL6 MSN HLA-DPA1 FBP1 COG3 PSMG1 ACSL6 ABCC5 TRAPPC12 ITPA EPHA7 PRAF2 BBX CAPN7
TFAP4 NAGLU GPAA1 BICD2 SPRR3 EFNA5 ANKRD17 ANAPC10 CARHSP1 DEGS1 DSN1 NEXN RABIF POLDIP2 TMEM126A ARHGEF5 ZNF668 UBE2V2 PROM2 RINT1 TNIP1 TGM5 TBC1D22A DHX38 HOMER3
B4GALT7 TMED5 MAPKAPK2 RPL36 AGAP3 KRT18 SFXN2 PDIA4 ATXN2L MTUS1 RSBN1 BBC3 NEDD8-MDP1 MDH2 POLR2I CENPS PATZ1 GNAS XIAP TSPAN8 RBSN KAT5 KIF2C HDAC9 ZNF768
GEMIN2 PLEKHM2 TSN TTC7A ALMS1 ERCC6L PIK3R3 SEMA4D ABHD17A CSTF3 RNF114 TBCE GRB2 MRE11 WDR73 TRPC1 HABP4 SPTBN1 DSG3 GSTZ1 TBC1D15 DTNB CRIP2 PNPLA2 CACTIN
RBCK1 CEP97 SELENON MAP1LC3B2 CTSC PRKAG1 GLS FOXE1 KIF11 SNRPG CALD1 STXBP1 SAR1A COMMD9 MYLK INPP1 IPO4 MARF1 M6PR ZFAND6 MCM7 NT5C3A KRT1 TRIT1 DOCK2
VMP1 SP4 PITPNM1 SF3A3 SEPTIN6 IL18 DYNLL1 PEA15 MME NEDD4L ZNF592 UBE2A MAP4K4 ITGB1 PIAS4 OSTM1 TOP3B ZNF8 PDS5A GYG1 ETS1 SOX10 TACC1 ORC2 EIF3L
OSTF1 ANKRD27 NFKB2 PAK1IP1 ARAP3 STAP2 ACLY ACOT8 SNX33 BLTP3B ADAM10 CTBS TDP1 DCXR DUSP22 KRT3 EFEMP1 MUC4 GSTT1 EEF1G PYGB UPF3A PRPF39 MYH10 CCNT2
KANSL3 SNRPF CDC42EP2 PEDS1 WDFY3 MFF SSNA1 HERC1 NOB1 EFNB2 PLA2G4A PALD1 TMEM186 IL13RA1 PPIL1 PSMD4 H2BC11 ZBTB7B PPP1R7 AMPD2 BTN2A1 KLC3 TSC2 HSPA9 ARHGAP11A
SNAPIN SYNGAP1 PPAN NSUN7 NOL9 LCLAT1 DUSP3 HAUS5 SLC39A11 MTF2 RALY MIOS RSL24D1 CTDP1 NPAT ATF7IP SRPX ESYT1 HNRNPC PHPT1 TRIM28 KRT8 ZNF276 MAD1L1 OBI1
NXT1 SCCPDH SH2D4A MTMR2 CDH2 DDX19A DYNC1H1 NAA15 YBEY PMVK LPCAT3 RMDN2 DCP1A RHOT2 NFATC2IP CERS6 NECTIN2 KMT2A PDCD6IP GOLPH3 DGKE RPUSD2 SYAP1 MAT2B RPUSD4
LSP1 MYO5C ARID1B SDHD GCC1 NENF PAIP2 BECN1 ASPSCR1 ARMC1 OBSL1 AKAP17A HBP1 XXYLT1 BCAR1 KLHL7 GXYLT1 SCAMP4 SPATS2 TATDN1 ZFYVE9 SCAF8 LEPROT NEDD4 PNO1
RPA3 PTPRF NACA OGFOD1 GTPBP2 SLC26A6 CP KRT10 GNG10 SRM PTPN13 TAOK2 TBCK OSGEPL1 QPRT ASCC1 SP140 NXN LGALS3BP DNAH3 RABEP1 LAMB2 SEC24A ABT1 SCARB1
BAZ2B ZNF598 NIT2 FHL1 GLRX2 CDK12 TBC1D22B CENPV UAP1 PSAP FNTA OFD1 DSCC1 SURF4 SCN11A AVL9 RAPSN MYOF DLAT AHNAK OCRL USP24 CHCHD2 SRPK2 CEP192
RUNX2 HARS1 ATP13A1 IRS1 TIMM9 ACE FBLN1 GPD1L C19orf53 HLA-DRB1 BABAM1 VAPB NOC2L WDR26 EIF3E PTPRZ1
